protein-containing complex assembly
Macaca mulatta, Gene Ontology annotations

The aggregation, arrangement and bonding together of a set of macromolecules to form a protein-containing complex.

Identifier: GO:0065003
Synonyms: cellular protein complex assembly
Parent terms: is a cellular component assembly; is a protein-containing complex organization
Child terms with annotated genes: septin ring assembly (1); MHC protein complex assembly (15); peptide antigen assembly with MHC protein complex (15); tubulin complex assembly (8); signal complex assembly (2); transforming growth factor beta receptor complex assembly (1); NADH dehydrogenase complex assembly (37); SCF complex assembly (2); COP9 signalosome assembly (4); synaptic vesicle priming (17); cytochrome complex assembly (39); protein-RNA complex assembly (169); myosin filament assembly (1); mitochondrial respiratory chain complex assembly (84); integrin activation (9); respiratory chain complex II assembly (3); SNARE complex assembly (10); SAGA complex assembly (1); TCR signalosome assembly (1); proteasome assembly (12); pore complex assembly (17); COPII vesicle coat assembly (13); clathrin coat assembly (18); chaperone-mediated protein complex assembly (18); protein polymerization (75); protein complex oligomerization (220); kinetochore assembly (25); dense core granule priming (3); radial spoke assembly (2); protein-DNA complex assembly (98); protein-lipid complex assembly (17); proton-transporting two-sector ATPase complex assembly (16); axonemal dynein complex assembly (30); death-inducing signaling complex assembly (1); podosome assembly (3); DNA repair complex assembly (6); ripoptosome assembly (1); canonical inflammasome complex assembly (5); AIM2 inflammasome complex assembly (1); non-canonical inflammasome complex assembly (2); integrator complex assembly (1); heterotrimeric G-protein complex assembly (1); pyroptosome complex assembly (2); beta-catenin destruction complex assembly (1); Wnt signalosome assembly (1); eukaryotic translation initiation factor 2 complex assembly (1); TORC1 complex assembly (2); RNA polymerase I assembly (1); RNA polymerase II core complex assembly (2); RNA polymerase III assembly (1)
Aspect: biological process
Further genes annotated only to more specific terms: 866
Evidence codes: IBA biological aspect of ancestor; IEA electronic annotation; ISS sequence or structural similarity

Genes annotated directly (3):
- AIMP2 (aminoacyl tRNA synthetase complex interacting multifunctional protein 2): involved in, IBA
- PML (PML nuclear body scaffold): involved in, IEA; ISS
- SOX9 (SRY-box transcription factor 9): involved in, IEA; ISS

Genes annotated directly: involved in, IEA (51):
- ADD2 (adducin 2)
- ANKS4B (ankyrin repeat and sterile alpha motif domain containing 4B)
- APC (APC regulator of WNT signaling pathway)
- ATPAF1 (ATP synthase mitochondrial F1 complex assembly factor 1)
- AXIN1 (axin 1)
- BECN1 (beclin 1)
- CAPN3 (calpain 3)
- DET1 (DET1 partner of COP1 E3 ubiquitin ligase)
- DHX9 (DExH-box helicase 9)
- DLG4 (discs large MAGUK scaffold protein 4)
- DMTN (dematin actin binding protein)
- DNAJB12 (DnaJ heat shock protein family (Hsp40) member B12)
- DNAJB14 (DnaJ heat shock protein family (Hsp40) member B14)
- FGB (fibrinogen beta chain)
- FGG (fibrinogen gamma chain)
- GEMIN2 (gem nuclear organelle associated protein 2)
- GMNN (geminin DNA replication inhibitor)
- HES1 (hes family bHLH transcription factor 1)
- HES5 (hes family bHLH transcription factor 5)
- HSF1 (heat shock transcription factor 1)
- IKBKG (inhibitor of nuclear factor kappa B kinase regulatory subunit gamma)
- JCHAIN (joining chain of multimeric IgA and IgM)
- KMT2A (lysine methyltransferase 2A)
- LAMC1 (laminin subunit gamma 1)
- LLGL1 (LLGL scribble cell polarity complex component 1)
- MDM2 (MDM2 proto-oncogene)
- MDM4 (MDM4 regulator of p53)
- MITF (melanocyte inducing transcription factor)
- NCKAP1L (NCK associated protein 1 like)
- NEMF (nuclear export mediator factor)
- OTX2 (orthodenticle homeobox 2)
- PARD6B (par-6 family cell polarity regulator beta)
- PEX14 (peroxisomal biogenesis factor 14)
- RIMS1 (regulating synaptic membrane exocytosis 1)
- SELENOI (selenoprotein I)
- SLC25A46 (solute carrier family 25 member 46)
- SLC2A1 (solute carrier family 2 member 1)
- SNX9 (sorting nexin 9)
- SSBP3 (single stranded DNA binding protein 3)
- TAPBP (TAP binding protein)
- TEAD1 (TEA domain transcription factor 1)
- TEAD2 (TEA domain transcription factor 2)
- TFAP4 (transcription factor AP-4)
- TIAM1 (TIAM Rac1 associated GEF 1)
- TP53 (tumor protein p53)
- TRAF2 (TNF receptor associated factor 2)
- USH1C (USH1 protein network component harmonin)
- USP25 (ubiquitin specific peptidase 25)
- WDR19 (WD repeat domain 19)
- YAP1 (Yes1 associated transcriptional regulator)
- ZW10 (zw10 kinetochore protein)
